Transcription factor: ZSCAN31 (zinc finger and SCAN domain containing 31)
Species: Homo sapiens
Database: ChEA3 tissue library, heart
Content: genes co-expressed with the factor in samples of this tissue

Co-expressed genes (300):
TRIM34 RAB30 PRRG1 ERAP2 NCK1 TBK1 SKIC3 KLHL20 STXBP3 RHOJ LPCAT2 YTHDC2 GLCE RBM45 CAV1 WDR44 IPO8 PARP4 WASHC4 DNAJC13 AGPS ZHX1 TLR4 AKT3 CABLES1
CDC50A AC068533.7 EXOC1 SEPTIN4 WDR47 DPY19L1 RAPH1 PIGK IMPG2 PLSCR4 SWAP70 EFCAB14 PLK2 ARHGAP29 SNX7 DHFR2 GALNT4 BTBD10 ASTE1 SLFN12 TBC1D9 LRRC70 RP2 PSMD5 GRAMD1C
GORAB CLIC4 SULT1E1 PIGN ZNF449 TNPO1 ZFP28 RAB3GAP1 CUL2 NBN FNDC3B AKAP10 ATF6 ATF2 CARD16 FZD6 CALCRL MED23 SPRY3 CARD6 MYCT1 ATP11B TRNT1 DNAJB4 GPATCH11
GNPDA2 DDX59 NEK1 EDN1 BLZF1 ZNF230 SECISBP2L PARD3B SNTB2 ARID4A SCAF11 VAMP7 MINDY3 ADGRL4 HYLS1 INTS13 FAM124B PIBF1 MTND4P26 SLC35A1 CYRIA ZDHHC13 C8orf44-SGK3 FHIP2A DHX40P1
ZSWIM3 RNF111 STX7 MIA3 F2R ZDHHC6 CTC-451P13.1 TRIM37 MTCO1P40 HACD4 ABRAXAS2 DDX60L RP11-529F4.1 ITGAV CAPZA1 ANXA2P2 IBTK SPTLC2 RNF6 AC009487.6 RP11-219A15.1 RHEBP2 CCDC50 EFCAB7 FKTN
EIF2S1 FAM171B COG3 AP000275.65 GTF2H1 KCTD18 RABL3 CD109 ANKRD50 AP1AR RP11-366M4.11 PIK3CA CEP170 RASSF9 HNRNPCP1 SOCS4 OSBPL8 EEA1 ZNF502 CTD-3092A11.3 CROT ZMYM5 ARHGAP21 DOP1A TRAPPC6B
GOLGA6L22 FBXL3 POLR2B ZNF654 PRORP TANK CTD-2623N2.3 OSGIN2 VPS41 ZC3H7A EXOC5 HBP1 POLH RECQL EIF4EP2 MAML2 TMEM184C MTMR6 NOL8 HHIP LYSMD3 RPS6KC1 TLK1 ZBTB33 HCFC2
EIF1AXP1 FPGT TRIM5 NCAM2 FTH1P3 APC HSP90B2P NRG1 PEX12 ZKSCAN4 RAB22A ORC5 TEX56P CALHM5 TFEC SRBD1 SGCE RPL4P6 AZI2 TAS2R14 ACTR2 PUS10 CUZD1 CD2AP ZNF224
EXOC8 ZNF823 TTC14 SEPSECS ADAM10 EFEMP1 RNF19A ARHGAP24 RIGI SEL1L3 CDC27 RIMOC1 TM6SF1 RP11-693N9.2 ZNF155 APPBP2 CNEP1R1 TMEM237 ATPSCKMT CCDC126 ADGRG4 ETAA1 TTC27 RP3-382I10.7 RP11-686D22.7
SLC30A1 FLI1 TAS2R10 TNFSF18 GOLPH3L MSANTD4 TBC1D12 ASAP2 MTMR2 RELCH SESTD1 ANKIB1 CPPED1 AC015688.3 RPS3AP6 ELK4 BBS10 DCAF13P3 BMX RPL21P28 PP2D1 ZXDB PALS1 TM4SF18 GNAQ
ADPRM CAMSAP2 CRK FAM120C STYX TXNDC9 RPS23P8 HNRNPA1P10 NMT2 PIGF SMC6 FIG4 ZUP1 VPS26A RASA2 TBC1D19 TAS2R20 NR5A2 C10orf88 TCF4 WASHC5 RP11-460N11.2 WDR5B RPL17P33 STAM2
TAF2 PRCP CHM EPB41L2 SYNJ1 RP11-192M23.1 CRIM1 ZNF585B RP11-140L24.4 ARID4B DCAF17 RP11-512F24.1 VAMP3 RP11-632K20.7 GASK1B DCUN1D4 CH17-258A22.4 LRRC40 SPATA31H1 RBM43 ZNF565 ACTR3 ITCH NIPAL2 RPL29P11
